GW829116X
Homo sapiens, Probes & Drugs

Targets (16):
- COX5A (cytochrome c oxidase subunit 5A): inhibitor; biochemical pActivity 5.86
- CSNK1D (casein kinase 1 delta): inhibitor; biochemical pActivity 6.2
- CSNK1E (casein kinase 1 epsilon): inhibitor; biochemical pActivity 5.81
- DDR1 (discoidin domain receptor tyrosine kinase 1): inhibitor; biochemical pActivity 6.31
- DDR2 (discoidin domain receptor tyrosine kinase 2): inhibitor; biochemical pActivity 5.77
- DYRK1A (dual specificity tyrosine phosphorylation regulated kinase 1A): inhibitor; biochemical pActivity 5.64
- GSK3B (glycogen synthase kinase 3 beta): biochemical pActivity 6.1
- ILK (integrin linked kinase): inhibitor; biochemical pActivity 5.7
- JAK2 (Janus kinase 2): inhibitor; biochemical pActivity 7.14
- MAPK10 (mitogen-activated protein kinase 10): inhibitor; biochemical pActivity 6.09
- MAPK14 (mitogen-activated protein kinase 14): inhibitor; biochemical pActivity 6.13
- MAPK8 (mitogen-activated protein kinase 8): inhibitor; biochemical pActivity 5.91
- MAPK9 (mitogen-activated protein kinase 9): inhibitor; biochemical pActivity 6.75
- MAPKAPK2 (MAPK activated protein kinase 2): inhibitor; biochemical pActivity 6.04
- NLK (nemo like kinase): inhibitor; biochemical pActivity 6.01
- RIPK2 (receptor interacting serine/threonine kinase 2): inhibitor; biochemical pActivity 6.17
